Compound: 2-APB
Species: Homo sapiens
Database: DGIdb

Targets (16):
- ALOX15 (arachidonate 15-lipoxygenase): DTC
- ALOX15B (arachidonate 15-lipoxygenase type B): DTC
- CYP1A2 (cytochrome P450 family 1 subfamily A member 2): DTC
- CYP3A4 (cytochrome P450 family 3 subfamily A member 4): DTC
- TRPC1 (transient receptor potential cation channel subfamily C member 1): blocker; GuideToPharmacology
- TRPC3 (transient receptor potential cation channel subfamily C member 3): blocker; GuideToPharmacology
- TRPC4 (transient receptor potential cation channel subfamily C member 4): blocker; GuideToPharmacology
- TRPC5 (transient receptor potential cation channel subfamily C member 5): blocker; GuideToPharmacology
- TRPC6 (transient receptor potential cation channel subfamily C member 6): blocker; GuideToPharmacology
- TRPC7 (transient receptor potential cation channel subfamily C member 7): blocker; GuideToPharmacology
- TRPM2 (transient receptor potential cation channel subfamily M member 2): blocker; GuideToPharmacology
- TRPM3 (transient receptor potential cation channel subfamily M member 3): inhibitor; GuideToPharmacology
- TRPM6 (transient receptor potential cation channel subfamily M member 6): activator; GuideToPharmacology
- TRPV1 (transient receptor potential cation channel subfamily V member 1): blocker; GuideToPharmacology
- TRPV6 (transient receptor potential cation channel subfamily V member 6): activator; GuideToPharmacology
- VDR (vitamin D receptor): DTC
